GO term: sphingomyelin phosphodiesterase activator activity
Species: Dictyostelium discoideum
Database: Gene Ontology annotations
Description: Binds to and increases the activity of the enzyme sphingomyelin phosphodiesterase.
Identifier: GO:0016230
Synonyms: neutral sphingomyelinase activator
Parent terms: is a lipase activator activity
Aspect: molecular function
Evidence codes: IBA biological aspect of ancestor

Genes annotated directly (1):
- lvsF (BEACH domain-containing protein): enables, IBA
